Disease: melorheostosis
Species: Xenopus laevis
Database: Alliance of Genome Resources disease annotations
Description: An osteosclerosis that has material basis in a mutation of the LEMD3 gene which results in a hyperdense bony cortex.
Identifier: DOID:4253
Synonyms: MEL; Melorheostoses; MELORHEOSTOSIS, ISOLATED; MELORHEOSTOSIS, ISOLATED, SOMATIC MOSAIC; Melorheostosis of Leri
Parent terms: is a osteosclerosis
Evidence codes: IEA electronic annotation

Associated genes (2):
- map2k1.S (mitogen-activated protein kinase kinase 1 S homeolog): implicated via orthology, IEA based on MAP2K1 (Hsa)
- map2k1.L (mitogen-activated protein kinase kinase 1 L homeolog): implicated via orthology, IEA based on MAP2K1 (Hsa)
